# cholesterol metabolic process

Organism: Xenopus laevis
Source: Gene Ontology annotations
Aspect: biological process
Evidence codes: IEA electronic annotation; ISS sequence or structural similarity

The chemical reactions and pathways involving cholesterol, cholest-5-en-3 beta-ol, the principal sterol of vertebrates and the precursor of many steroids, including bile acids and steroid hormones. It is a component of the plasma membrane lipid bilayer and of plasma lipoproteins and can be found in all animal tissues.

Genes annotated directly (1):
- scap.S (SREBF chaperone S homeolog): acts upstream of or within, ISS

Genes annotated directly: acts upstream of or within, IEA (14):
cetp.L sqle.S fdxr.L star.L gba1.L lipe.S fdxr.S XB5992703.S star.S lipe.L sqle.L lcat.L erlin2.L XB5992703.L

Further genes annotated to more specific terms (13):
cyp46a1.2.L, cyp46a1.3.L, cyp46a1.L, dhcr7.L, dhcr7.S, insig2.L, lbr.S, lss.S, mvd.L, nsdhl.L, nsdhl.S, pmvk.L, tm7sf2.L

Identifier: GO:0008203
Synonyms: cholesterol metabolism
Parent terms: is a sterol metabolic process; is a secondary alcohol metabolic process
Child terms with annotated genes: cholesterol biosynthetic process (10); cholesterol catabolic process (3)
